# dol-P-Man:GlcN-acyl-PI alpha-1,4-mannosyltransferase activity

Organism: Homo sapiens
Source: Gene Ontology annotations
Aspect: molecular function
Evidence codes: IDA direct assay; IEA electronic annotation

Catalysis of the reaction: a 2-acyl-6-alpha-D-glucosaminyl-1-(1-radyl,2-acyl-sn-glycero-3-phospho)-1D-myo-inositol + a di-trans,poly-cis-dolichyl beta-D-mannosyl phosphate = a 2-acyl-6-(alpha-D-mannosyl-(1->4)-alpha-D-glucosaminyl)-1-(1-radyl,2-acyl-sn-glycero-3-phospho)-1D-myo-inositol + a di-trans,poly-cis-dolichyl phosphate + H+.

Genes annotated directly (1):
- PIGM (phosphatidylinositol glycan anchor biosynthesis class M): enables, IDA PMID:11226175; IEA

Identifier: GO:0180041
Synonyms: glycosylphosphatidylinositol-mannosyltransferase I activity; GPI-MT-I activity
Parent terms: is a GPI mannosyltransferase activity; is a alpha-1,4-mannosyltransferase activity
